Kinase: CDK10 (cyclin dependent kinase 10)
Organism: Homo sapiens
Source: KEA3, HIPPIE library
Content: binding partners from HIPPIE

Interacting proteins (20):
ACTA1, ACTB, ACTBL2, CCR4, CCT2, CDC37, CDK10, ETS2, FBXO7, HSP90AB1, HSPA8, MGMT, NUDCD3, PIN1, PLS1, PRKD2, RNASEH2A, RNF115, SEMG2, STIP1
